Organism: Bos taurus
Source: Gene Ontology annotations
Aspect: biological process
Evidence codes: IEA electronic annotation

Genes annotated directly: involved in, IEA (8):
FRMPD1, GET1, MACF1, NPC1, OXA1L, RAB11B, SYNE3, TIMM22

Further genes annotated to more specific terms (161):
A0A3Q1NMV1, A0AAA9S621, AMN, ANK3, ARFRP1, ARL6, ASNA1, ATAD1, ATP13A1, BAG6, BCS1L, BLZF1, Bos taurus (cattle) Metazoan signal recognition particle RNA (ENSBTAG00000045781.2), Bos taurus (cattle) Metazoan signal recognition particle RNA (ENSBTAG00000045781.3), Bos taurus (cattle) Metazoan signal recognition particle RNA (ENSBTAG00000045977.2), Bos taurus (cattle) Metazoan signal recognition particle RNA (ENSBTAG00000045977.3), Bos taurus (cattle) Metazoan signal recognition particle RNA (ENSBTAG00000046487.2), Bos taurus (cattle) Metazoan signal recognition particle RNA (ENSBTAG00000046487.3), Bos taurus (cattle) Metazoan signal recognition particle RNA (ENSBTAG00000046622.2), Bos taurus (cattle) Metazoan signal recognition particle RNA (ENSBTAG00000046896.2), Bos taurus (cattle) Metazoan signal recognition particle RNA (ENSBTAG00000046896.3), Bos taurus (cattle) Metazoan signal recognition particle RNA (ENSBTAG00000047006.2), Bos taurus (cattle) Metazoan signal recognition particle RNA (ENSBTAG00000047140.2), Bos taurus (cattle) Metazoan signal recognition particle RNA (ENSBTAG00000047242.2), Bos taurus (cattle) Metazoan signal recognition particle RNA (ENSBTAG00000047359.2),
Bos taurus (cattle) Metazoan signal recognition particle RNA (ENSBTAG00000047359.3), Bos taurus (cattle) Metazoan signal recognition particle RNA (ENSBTAG00000047789.2), Bos taurus (cattle) Metazoan signal recognition particle RNA (ENSBTAG00000047947.2, ENSBTAG00000061067.1), Bos taurus (cattle) Metazoan signal recognition particle RNA (ENSBTAG00000048103.2), Bos taurus (cattle) Metazoan signal recognition particle RNA (ENSBTAG00000048103.3), Bos taurus (cattle) Metazoan signal recognition particle RNA (ENSBTAG00000048139.2), Bos taurus (cattle) Metazoan signal recognition particle RNA (ENSBTAG00000048139.3), Bos taurus (cattle) Metazoan signal recognition particle RNA (ENSBTAG00000048346.1), Bos taurus (cattle) Metazoan signal recognition particle RNA (ENSBTAG00000048346.2), Bos taurus (cattle) Metazoan signal recognition particle RNA (ENSBTAG00000049551.1), Bos taurus (cattle) Metazoan signal recognition particle RNA (ENSBTAG00000049551.2), Bos taurus (cattle) Metazoan signal recognition particle RNA (ENSBTAG00000049700.1), Bos taurus (cattle) Metazoan signal recognition particle RNA (ENSBTAG00000049700.2), Bos taurus (cattle) Metazoan signal recognition particle RNA (ENSBTAG00000057517.1), Bos taurus (cattle) Metazoan signal recognition particle RNA (ENSBTAG00000060715.1), Bos taurus (cattle) Metazoan signal recognition particle RNA (ENSBTAG00000060927.1), Bos taurus (cattle) Metazoan signal recognition particle RNA (ENSBTAG00000065851.1), Bos taurus (cattle) Metazoan signal recognition particle RNA (ENSBTAG00000066315.1), Bos taurus (cattle) Metazoan signal recognition particle RNA (ENSBTAG00000066728.1), CAMLG, CCDC47, CHM, CHMP4A, DYNLT1, EMC1,
EMC10, EMC2, EMC3, EMC4, EMC6, EMC7, EMC8, EMC9, ERBIN, EXOC4, F1MVC6, G3X756, GET3, GET4, GGA1, GGA2, GGA3, GOLGA7, GOLPH3L, GORASP1, GRIN3B, GRIP2, HSPA5, KRT18, LOC112447392,
LOC515570, LOC617833, LRRC7, MAIP1, MAL, MICALL1, MMGT1, MTCH2, MTX1, NACA, NCF1, NCLN, NECTIN3, NSF, NSG1, PEX16, PEX19, PEX26, PEX3, PEX5, PHAF1, PREPL, RAB11A, RAB26, RAB31,
RAB34, RAB3GAP1, RAB3GAP2, RAB7A, RAB8A, RAB8B, RABGGTB, RILPL1, RILPL2, RN7SL1, RTP1, RTP2, RTP3, SACM1L, SAMM50, SCRIB, SEC61A1, SEC61A2, SEC61G, SEC62, SEC63, SGTA, SGTB, SORL1, SORT1,
SPTBN1, SRP14, SRP19, SRP54, SRP68, SRP72, SRP9, SRPRA, SSR3, STX3, SYS1, TMCO1, TMEM126A, TMEM147, TRAM1, TRAM1L1, TRAM2, VAMP5, VAMP7, VPS35, VPS37B, VPS37C, VPS37D, WDR83OS, WNK1,
YIF1B, ZDHHC12, ZDHHC14, ZDHHC2, ZDHHC20, ZDHHC21, ZDHHC22, ZDHHC24, ZDHHC4, ZDHHC6, ZDHHC9

GO term: establishment of protein localization to membrane
The directed movement of a protein to a specific location in a membrane.
Identifier: GO:0090150
Synonyms: establishment of protein localisation in membrane; establishment of protein localization in membrane
Parent terms: is a establishment of protein localization; is a localization within membrane
Child terms with annotated genes: protein targeting to membrane (81); protein transport into membrane raft (1); protein import into peroxisome membrane (6); protein insertion into membrane (43); establishment of protein localization to plasma membrane (34); establishment of protein localization to endoplasmic reticulum membrane (2); neurotransmitter receptor transport to plasma membrane (10); extraction of mislocalized protein from membrane (2); establishment of protein localization to postsynaptic membrane (9)
